Set: Brain - Cerebellum Female 40-49
Species: Homo sapiens
Database: Enrichr library GTEx Tissues V8 2023
Set type: genes expressed above or below average in a tissue or tissue sample
Resource: https://gtexportal.org/home/

Up-regulated or higher (100):
- TRIM67 (tripartite motif containing 67)
- FAT2 (FAT atypical cadherin 2)
- PLEKHD1 (pleckstrin homology and coiled-coil domain containing D1)
- STXBP5L (syntaxin binding protein 5L)
- IFNA8 (interferon alpha 8)
- GRIK2 (glutamate ionotropic receptor kainate type subunit 2)
- ARHGEF33 (Rho guanine nucleotide exchange factor 33)
- MTCL2 (microtubule crosslinking factor 2)
- NBPF20 (NBPF member 20)
- SHISA8 (shisa family member 8)
- PPIP5K1 (diphosphoinositol pentakisphosphate kinase 1)
- NPFFR1 (neuropeptide FF receptor 1)
- DISP2 (dispatched RND transporter family member 2)
- PAX6 (paired box 6)
- TENM1 (teneurin transmembrane protein 1)
- TLE2 (TLE family member 2, transcriptional corepressor)
- ZP2 (zona pellucida glycoprotein 2)
- FAM131C (family with sequence similarity 131 member C)
- ALS2 (alsin Rho guanine nucleotide exchange factor ALS2)
- RAB37 (RAB37, member RAS oncogene family)
- SKOR1 (SKI family transcriptional corepressor 1)
- ZNF493 (zinc finger protein 493)
- TMEM145 (transmembrane protein 145)
- FUT9 (fucosyltransferase 9)
- TRPM3 (transient receptor potential cation channel subfamily M member 3)
- STRC (stereocilin)
- FGF17 (fibroblast growth factor 17)
- SLC22A31 (solute carrier family 22 member 31)
- TRIM11 (tripartite motif containing 11)
- PKD1 (polycystin 1, transient receptor potential channel interacting)
- CACNA1A (calcium voltage-gated channel subunit alpha1 A)
- ZIC5 (Zic family zinc finger 5)
- CLK4 (CDC like kinase 4)
- ANKS6 (ankyrin repeat and sterile alpha motif domain containing 6)
- KCNK9 (potassium two pore domain channel subfamily K member 9)
- SHF (Src homology 2 domain containing F)
- MEGF11 (multiple EGF like domains 11)
- LDLRAP1 (low density lipoprotein receptor adaptor protein 1)
- SLC1A6 (solute carrier family 1 member 6)
- GRID2IP (Grid2 interacting protein)
- ZNF382 (zinc finger protein 382)
- CACNA1G (calcium voltage-gated channel subunit alpha1 G)
- ZIC3 (Zic family zinc finger 3)
- CECR2 (CECR2 histone acetyl-lysine reader)
- CRTAM (cytotoxic and regulatory T cell molecule)
- EPB41 (erythrocyte membrane protein band 4.1)
- TRANK1 (tetratricopeptide repeat and ankyrin repeat containing 1)
- TFAP2E (transcription factor AP-2 epsilon)
- CELSR3 (cadherin EGF LAG seven-pass G-type receptor 3)
- TMEM151B (transmembrane protein 151B)
- TMEM178A (transmembrane protein 178A)
- TMC2 (transmembrane channel like 2)
- CARMIL3 (capping protein regulator and myosin 1 linker 3)
- XKR7 (XK related 7)
- ADAM11 (ADAM metallopeptidase domain 11)
- SLC35F4 (solute carrier family 35 member F4)
- PPFIA4 (PPFI scaffold protein A4)
- LCN8 (lipocalin 8)
- MDGA1 (MAM domain containing glycosylphosphatidylinositol anchor 1)
- OR1F1 (olfactory receptor family 1 subfamily F member 1)
- CAMKK2 (calcium/calmodulin dependent protein kinase kinase 2)
- CNPY1 (canopy FGF signaling regulator 1)
- COL13A1 (collagen type XIII alpha 1 chain)
- CLVS2 (clavesin 2)
- GRID2 (glutamate ionotropic receptor delta type subunit 2)
- ST8SIA5 (ST8 alpha-N-acetyl-neuraminide alpha-2,8-sialyltransferase 5)
- PRR35 (proline rich 35)
- TRIM9 (tripartite motif containing 9)
- CAMK4 (calcium/calmodulin dependent protein kinase IV)
- GRIN2C (glutamate ionotropic receptor NMDA type subunit 2C)
- TMEM266 (transmembrane protein 266)
- ZFYVE28 (zinc finger FYVE-type containing 28)
- ZIC4 (Zic family zinc finger 4)
- WSCD2 (WSC domain sialate O sulfotransferase 2)
- GPR137C (G protein-coupled receptor 137C)
- CCDC175 (coiled-coil domain containing 175)
- KLHL3 (kelch like family member 3)
- CDH15 (cadherin 15)
- MTCL1 (microtubule crosslinking factor 1)
- PVALB (parvalbumin)
- CKMT1B (creatine kinase, mitochondrial 1B)
- KCNC1 (potassium voltage-gated channel subfamily C member 1)
- SRRM4 (serine/arginine repetitive matrix 4)
- PRSS51 (serine protease 51)
- TMEM120B (transmembrane protein 120B)
- KCNAB3 (potassium voltage-gated channel subfamily A regulatory beta subunit 3)
- PPP1R17 (protein phosphatase 1 regulatory subunit 17)
- GRM4 (glutamate metabotropic receptor 4)
- MYT1 (myelin transcription factor 1)
- SRRM3 (serine/arginine repetitive matrix 3)
- KCNT1 (potassium sodium-activated channel subfamily T member 1)
- BARHL2 (BarH like homeobox 2)
- GRM1 (glutamate metabotropic receptor 1)
- FGF3 (fibroblast growth factor 3)
- SBK1 (SH3 domain binding kinase 1)
- RGS11 (regulator of G protein signaling 11)
- GNG13 (G protein subunit gamma 13)
- LHX1 (LIM homeobox 1)
- RNF112 (ring finger protein 112)
- MMP24 (matrix metallopeptidase 24)
